Organism: Rattus norvegicus
Source: Gene Ontology annotations
Aspect: molecular function
Evidence codes: IBA biological aspect of ancestor; IEA electronic annotation; ISO sequence orthology

Genes annotated directly (1):
- Mpl: enables, IBA; IEA; ISO

GO term: thrombopoietin receptor activity
Combining with the glycoprotein thrombopoietin and transmitting the signal from one side of the membrane to the other to initiate a change in cell activity.
Identifier: GO:0038164
Parent terms: is a cytokine receptor activity
